PMC8772133-12879 2022 7056 MOESM3 ESM.xlsx-Down-Symbol
Homo sapiens, Enrichr library Rummagene signatures

Study: PMC8772133
Set type: gene sets mined from supplementary tables of open-access papers
Resource: https://rummagene.com/

Labelled down (424):
TC2N, ZNF266, ARHGAP5, CRY1, PUM2, LYRM7, AK5, CCR6, MCCC1, MS4A1, PPP1R2, TMEM42, HMG20A, KIAA1671, KLRB1, ARHGEF9, ATR, RASGRP1, DENND4C, RFX5, ZNF382, TRIB2, KLRD1, SBK1, EOMES,
KLRC4, GALNT12, KLHDC1, TSPAN3, RUFY3, CAMK4, IQCB1, MLLT11, N4BP2L1, ZNF562, FANCF, UST, CMPK1, PPP3CC, RNF115, BUB3, SMYD2, CDC25B, CD3E, PPP1R2B, PTPN4, DNAJC24, TMEM156, RCAN3, ZAP70,
TBC1D4, ANKRD46, RTN1, TMC8, THAP12, MYBL1, RBM26, PLCXD2, LRATD2, ACKR3, SAMD3, PLEKHA1, PNOC, TGFBR3, FLT3LG, PCYOX1L, DCAF17, CD2, SLC38A1, SH3YL1, TRIM32, HNRNPA0, CASD1, LIPT1, ZNF664,
ABHD15, KLHL3, MEAF6, ZNF716, NCR3, TMEM203, ZNF90, TRAT1, KLRC1, PRAG1, KLF12, TDRD3, SHQ1, URI1, RFX7, ERMP1, TPD52, ARL14EP, WDR75, PEBP1, ZNF329, GSPT2, LRPPRC, LBH, BLOC1S4,
EBAG9, FBXO21, WDR89, TSHZ1, ZBTB5, BLNK, CD27, DET1, RNASEH2B, FAM117B, PRKCQ, INPP4B, PCSK5, TSPYL1, YPEL1, SLC16A10, TMEM109, UNC5CL, GPR18, FMNL3, CYP2R1, ARHGEF18, POGLUT1, ZNF722, MAGEH1,
RORA, MCUB, CHIC1, BIRC3, RPL15, RTL6, GPRASP1, ZFP3, SLC30A4, IL2RB, SYTL2, TRMT11, FCER1A, CD247, SCFD2, ZNF117, COQ10A, PRKACB, TSPYL6, ZBTB33, GCFC2, SERINC5, MAK16, HLA-DRA, MAP3K4,
TSEN54, FYN, DENND11, NCALD, LRRN3, CEP78, ZNF726, CCDC50, TAGAP, CEP290, LEPROTL1, MEGF6, GZMK, ZNF708, UPF3A, HMCES, PGRMC2, SHPRH, ALKBH8, MAP3K7CL, MRPS25, GIMAP7, MOAP1, PTCH1, MRPS27,
DZIP3, ZNF732, ST6GAL1, AGK, GIMAP6, MLLT3, MAN1C1, CACNA2D3, PRKCH, ITK, NMT2, AMIGO1, MACROD2, LAX1, ELP2, TIAM1, BTAF1, RAB30, UHRF2, ZNF490, EML6, ZBTB14, CBX7, NOG, CREBZF,
VEZT, OXCT1, STAT4, CHMP7, ADK, ECI2, NOL11, PJA1, LAT, TBP, PTGDR, CCNL2, NDFIP2, IKZF2, GIMAP1, PHF10, ZNF718, CTSW, CD96, ETS1, FCRL3, GNPDA2, EEF2, NBDY, TESPA1,
GPATCH11, RPUSD2, QRSL1, HLA-DMA, HLA-DMB, IL10RA, ENPP5, ATXN10, SACS, RBBP6, PEX3, NAP1L1, MDFIC, CRTAM, IGIP, TENT4A, GARRE1, RFTN1, ZBTB25, ZXDB, ZNF728, NELL2, CLEC2D, ZFP82, KLRG1,
LEF1, SLC4A7, ARL4C, XCL1, RPS6KA5, ZNF146, TMEM243, TARS3, CXXC5, P2RY10, HMGN3, PHC1, LETMD1, ACADSB, CAAP1, MALT1, ZIK1, ZNF506, CREBL2, EXOSC6, PITPNC1, PALB2, CTDSPL2, MPHOSPH10, IL27RA,
ZNF831, SSBP2, GATA3, NT5DC1, EIF2AK3, ZNF606, USP45, DHRS3, BIN1, KDM2B, HSF2, XPO4, GCC2, CHD6, ZNF248, PPP1R2P1, DIPK1A, SIRPB1, TASP1, MEF2C, TSPAN13, DDX18, ZDHHC21, SH2D1B, MPRIP,
FASTKD2, BCL11B, FBL, CFAP97, DIS3L2, SLAMF6, ID3, XCL2, GCSAM, EID3, ESYT1, SUMF2, ABHD10, CYP2U1, ZC3H12D, BLCAP, MRPS30, ITM2A, SLC7A6, HVCN1, SPOCK2, HIBADH, CCL28, ZZZ3, FCMR,
TMEM14A, SLC66A3, DENND2D, TTC39C, UBE2Q2, SKAP1, OSBPL3, GPR183, STMN3, DNAJC30, CD160, NUP35, LY9, ZNF420, ZNF706, VSIG1, OSGEPL1, NIPA1, NCOR2, KIF3A, AKAP11, MBLAC2, THOC1, RNF125, THEMIS,
RSAD1, SMARCAD1, BOD1L2, STK39, SH2D1A, ZBTB4, PMS1, LCK, EEIG1, RBM4, PLXDC1, RUNX3, ATP8B2, CCR3, EXTL2, UBASH3A, ATP6V0E2, ZNF260, ZNF486, ZXDA, DNAJA3, VPS51, RPL23A, JADE2, PYHIN1,
NSG1, NOL8, MAP4K1, NLRC3, FCRL5, AMIGO2, TTC39B, LANCL1, SIRPG, VPS13A, ZNF561, NT5E, IL7R, ARMCX5, DYRK2, ZNF595, PKIA, TARBP1, TMEM263, PGAP3, EIF2A, EIF3F, TRAF5, UBA2, LDLRAP1,
ZNF679, PAQR8, MARCKSL1, TKTL1, TBC1D9, DDHD2, CYB561A3, ATOSA, TOX, ODF2L, ZNF735, BBS2, EPHX2, SLC41A3, LRIG2, BACH2, PATZ1, EVL, TNFRSF25, LPIN1, MNDA, NSMCE3, GRAMD1C, BOD1
